Gene set: g12d
Species: Homo sapiens
Database: Harmonizome dataset GeneRIF Biological Term Annotations
Set type: biological term
Association: gene-biological term associations from literature-supported statements describing functions of genes
Measurement: association by literature curation

Genes (7):
- BRAF (B-Raf proto-oncogene, serine/threonine kinase)
- GJB3 (gap junction protein beta 3)
- GJB4 (gap junction protein beta 4)
- HNRNPA2B1 (heterogeneous nuclear ribonucleoprotein A2/B1)
- HRAS (HRas proto-oncogene, GTPase)
- KRAS (KRas proto-oncogene, GTPase)
- NRAS (NRAS proto-oncogene, GTPase)
